Organism: Sus scrofa
Source: Gene Ontology annotations
Aspect: cellular component
Evidence codes: IBA biological aspect of ancestor; IEA electronic annotation

Genes annotated directly (4):
- DDX42 (DEAD-box helicase 42): part of, IEA
- SF3A1 (splicing factor 3a subunit 1): part of, IBA; IEA
- SNRPC (small nuclear ribonucleoprotein polypeptide C): part of, IEA
- U2AF2 (U2 small nuclear RNA auxiliary factor 2): part of, IBA; IEA

Genes annotated directly: part of, IBA (13):
LUC7L2, SF3B1, PRPF40B, SNRNP70, A0A287BAW7, LUC7L, LSM7, SNRPN, LOC100624586, PRPF39, SNRPG, LUC7L3, SF3A2

GO term: U2-type prespliceosome
A spliceosomal complex that is formed by association of the 5' splice site with the U1 snRNP, while the branch point sequence is recognized by the U2 snRNP. The prespliceosome includes many proteins in addition to those found in the U1 and U2 snRNPs. Commitment to a given pair of 5' and 3' splice sites occurs at the time of prespliceosome formation.
Identifier: GO:0071004
Synonyms: major prespliceosome
Parent terms: is a U2-type spliceosomal complex; is a prespliceosome
